Organism: Homo sapiens
Source: Harmonizome dataset CCLE Cell Line Gene Expression Profiles
Set type: cell line
Association: gene-cell line associations by differential expression of gene across cell lines
Measurement: gene expression by microarray

High expression (368):
TP53TG1, CROT, ANKUB1, ODF1, CAPNS2, DMTF1, TMEM60, SLC1A3, LOC100505932, MPLKIP, ATXN10, KLHDC1, ZNF319, KLHDC2, DIRC1, ZNF655, INTS6-AS1, CXorf58, GLRA2, ERP27, EYA2, DUOX2, SLC25A40, LDAH, PLCE1,
TCEAL9, RBM4, NDUFA8, FLYWCH1, POU2AF3, CAPN1, NEK11, HOXA-AS2, MAP3K13, TLR5, CNOT12, COPB2, H2AJ, LOC90246, KRIT1, RAB40C, LOC100507291, VPS35, MYOT, FMO9P, INPP1, ZNF479, ATF3, DBF4, DVL3,
JPT2, STARD3NL, HS1BP3, RNF13, IDNK, MTERF1, TEAD3, TMEM52B, ST6GALNAC2, LOC100507033, ACVR1C, ZDHHC5, ZCRB1, LOC100507520, ABCC5, SDHAF3, ZNF488, FOXL2, GRHL2, OSBP, GGT6, STOM, DNAJC5G, KCNJ13, TTLL5,
AKAP9, POLR2J, MAML1, ADHFE1, LEKR1, CLTRN, TRAFD1, DAB2IP, LGALS8, COLCA1, BLCAP, LHX3, CNGB3, HCG4, TMEM116, VPS37C, EPHX1, PTGR2, ACTL6A, EML3, RPL31, COG7, NEMF, FLJ37035, PHTF2,
FADS1, RBBP7, KRTAP4-1, ALDH7A1, FLJ13224, TAAR2, MCCC1, STK38, CEL, DAGLA, PATL2, CEP63, DUSP11, ERI2, SPTSSB, SGPP1, SPACDR, GOLGA2P5, SRGAP3, MUC20, ENO1-AS1, DNAI2, ABCC10, RTRAF, CDH8,
MID2, LOC100507424, ZFP62, TCF15, FBXL14, FOSB, DMAC2L, CRYBG3, C1QTNF6, PPP2R5A, HRG, PSMC2, LY6S-AS1, ELOB, C10orf55, MID1, SNTN, PEDS1, FAM182B, LOC100507283, LOC729970, MPPED2, TNNI2, MAGI2, LPP-AS2,
SRI, ZDHHC7, TMEM243, CABLES2, KCNJ2-AS1, CDH26, GARIN4, OR1F1, PATL1, CYP4B1, STX19, GPR87, RBBP6, LCAT, TMEM71, NPIPB15, ZNF204P, SLC29A3, DEFB126, LGALS8-AS1, WIPF2, FABP2, KRTAP4-2, FOS, PIK3C2G,
DNAJC3-DT, TEX36, RHBDL1, CDH23, VAV3, PHKA2, RNF114, ARHGAP5-AS1, RBL2, SYT16, FTO, LONP2, TBX18, IQSEC2, COQ9, KLHDC7A, CMBL, IFT70B, MTARC2, ORAI3, ETV7, HS6ST2, HMX1, RHNO1, RPS27A,
GABRR1, KL, ABO, ABTB3, SPATA42, PIR, ALS2CL, AP5M1, KMT2E, DHX32, ZNF563, CRISP3, ZNF789, ARAP1, PAX7, LOC648987, PKP2, LOC100506354, RAB26, CRP, SCGB1A1, RAD21-AS1, TRPV6, EFR3A, TG,
PNPLA4, PRSS22, STYXL1, ZFP36, LOC100505609, AGL, RBM4B, B3GNT5, CD1D, TRMT112, TMEM94, MMP12, LRP11, PLSCR1, RIBC1, COX4I1, SC5D, TSPAN6, CLDN1, MMP13, IFT38, ST20, KIR3DL1, SNORA71B, OLR1,
ELAPOR2, MCM9, GABRE, CFDP1, EGR1, USP28, SLC52A1, MECOM, MAP4K5, WHAMM, EIF2S3, MRPL49, PEX1, IFT80, RPPH1, DBR1, PRDX5, PADI3, MAP3K11, CXCR2, ALPL, STX17, EMP2, CTSH, CCNL1,
EHHADH, VGLL1, KIR2DS4, PURB, KCTD18, TMEM179B, COX18, DDB1, TRIM56, KLHL36, DHRS7, CPSF7, FZD6, GAPVD1, CFAP74, SDHAF2, SGCE, CNGA3, TTC32, LOC100507462, LOC100130987, FRMD6-AS1, LOC100507537, HPSE, GK5,
H4C5, SLC14A2, VAC14, CRYBG1, SLC9A8, USP31, ZDHHC20, ANKIB1, MRRF, ZCCHC14, PNN, ACACA, ZFX, LOC100130992, PROCA1, MS4A2, LOC100507501, H2BC8, CFAP20DC, PSMD7, SOCS3, SACK1B, LAMB4, CNMD, HNRNPUL2,
PWWP2B, NADSYN1, TBCK, LAMTOR4, MAGEB18, H2BC5, TLR3, IL36RN, TXNDC16, IL17C, LINC00112, PEX39, NCK1, PEX6, DCAF5, ZNRF1, NYAP2, TOGARAM1, H2AC8, ISYNA1, COMMD2, SOS2, TULP2, CHKA, PLD1,
PHC3, ILDR1, CRAMP1, NEAT1, LOC153684, LINC03122, ISCA2, OTUB1, FLJ31356, GALNT12, PI4K2A, RAPGEFL1, SPINT3, ADH1C, PALS1, VPS50, LOC100286922, ADIPOQ

Low expression (456):
CAPZA2 RBM28 WDR36 HNRNPA2B1 PDCD2L C5orf24 SCO2 THRAP3 PSMD8 TOMM22 TNPO3 INTS1 ZC3HC1 POLR2F ATP6V0B YRDC POLR3K RBFA MAGEB1 CHM EXOSC5 ZBED4 SMG9 AVEN CRELD2
NUP205 PSMC3 CTPS1 EPB41L4A-AS1 ING3 GATB XTBD1 SUPV3L1 GPX4 PPP3R1 RAD17 UBE2M PUS3 ULBP3 ATG12 CCT2 TXNDC15 PCCB SBF1 RABIF SMYD3 STK40 CALU PSMC4 TRPC2
POLR2I AKIRIN1 LOC339874 DDT CTNS HBS1L YTHDC2 MGC27345 SRP19 EIF2B3 BCKDHA PSMB4 NCKIPSD MKLN1 HNRNPL SRM PTCD2 TIMM50 C15orf61 CYREN SLC29A1 PIM3 ZNF451 NUP58 ZFAND2A
FAAP20 GPKOW RASSF1 ABHD14A ZNF277 ALG8 SNRNP25 ATP2B1 PWP2 PPP6R2 NDUFB11 CHCHD3 PGK1 FTSJ1 RSF1 GAL3ST1 CCDC112 DMAC2 GNB1 SRP72 DAP3 SLC25A22 THAP7 NSUN4 EMSY
PCNP MAST2 PUM3 WDR45 CD3D PGGT1B TMEM147 AANAT GNG3 GCC1 MTF1 USP35 IFRD2 SNRNP40 CNOT4 RNASEH1 PPIB EIF5A COMMD10 URB1 ABHD8 IQCF4P HSPA8 BRF2 HCCS
GAB2 YWHAH ABCF2 PACRGL C8orf33 PCNT ASL HEMK2 HSPA13 ZNF593 ZNF26 HTRA2 NBPF3 RABL3 DNAAF5 ATXN7L2 PRPF31 ARF5 WNT8A PCSK1N PAF1 MARS1 TBC1D15 MAD1L1 NOL9
TOP3A UBE2G2 EMC1 CZIB C1orf122 TXLNGY ZNF408 CYB5D1 POGLUT1 GOSR2 NAA15 SLC67A2 COPG2 UBL7 EXOC4 COA7 FRS3 SELENOO KLHDC10 ABCB7 CCDC22 B3GALT6 DYRK2 TSFM ATG13
GCDH ITPA PDXP ITLN1 AAMP POLR3F THOC5 GNL3L TWF2 FARSA FBL SCAMP3 LIN37 IFRD1 TMEM209 GART USE1 PCBD2 NDUFB8 ALKBH2 SF3A1 TBCB BCAS2 UBE2J2 RRP12
EBNA1BP2 UTP11 MRPL39 APOE TSR1 CCDC134 TTC3 ITGB1BP1 CCT7 G6PC3 AP5S1 SLC25A11 PEX16 TPP2 STOML2 MED8 PEX26 TIMM17A MAPK7 TSPYL2 POLR1A PDCD5 RRP1 NOP56 CSNK1G3
LINC00313 WDR91 SCAMP1 RPP40 COQ10A LY6G6E ELAC2 LOC441666 HNRNPDL TUBGCP6 DUS3L PES1 ZNF800 PSMB6 PUSL1 IFNA8 NCAPH2 LOC286359 MRPL37 ADISSP TMEM126A MTMR10 PFDN2 GBA3 EIF3K
PUF60 NFU1 KIFAP3 TNPO1 RHOQ CENPB BCL7B EIF3D THAP3 EIF2B4 WDR4 ZNF587 CHRAC1 DUSP12 NR1I3 BOLA3-DT SIKE1 RAB23 DHDDS WDR13 LAGE3 MON1A KLHL18 FEM1C SUGP2
HINT1 SH2D6 UBE3C NAA10 HDAC8 SRRD NPRL3 TSLIG3B SLC25A26 GRIK1-AS2 ITIH1 TMED4 ZNF428 NRF1 SLC4A2 ERCC8 NOAZFP ZNF529 LENG1 ATAD3A RRP8 DHX9 WARS2 GRIPAP1 MRPS12
DHX15 PRMT2 ZNF226 LHX8 ATP13A1 AP2A2 BAX IPO11 RSAD1 RNF220 C2CD2L TSNAXIP1 SSBP1 RTCB HNRNPH1 AKIRIN2 TRABD IVNS1ABP ZNF891 TARBP2 E2F3 TBC1D25 PMF1 GEMIN7 TEX30
TRIM23 CTDSP2 MED17 CCT4 MANF PQBP1 KIAA1586 ZMPSTE24 DPH2 NEFM EQTN UBE2D4 PKNOX1 SSX1 MIF CSDE1 C1orf50 GNL3 PPP6R1 MGA TIMM22 MED13L CHD4 STX18 HSD17B10
SNHG29 LIG3 PTRH1 ISCA1 LTB4R2 POLB PGAM5 TRPM1 MESP1 UBE2Z LOC284933 NARS2 TIMM13 TRAPPC10 HEXA LOC148413 PSMG3 KLC1 DDRGK1 TRIM54 UBIAD1 PHF23 PLTP PRDM15 EMC4
MYG1 CHID1 TBC1D20 KNL1 MTMR6 ANKRD37 SMARCB1 PPP1R12A KIF3A FCN3 ABHD10 CROCC PCP4L1 SND1 CEP104 PDCD11 OXSR1 BYSL LUC7L2 STMP1 HACL1 BORCS8 PSMD11 NLRP7 MAK16
C8orf82 ATP6V1F PIK3C3 NKX3-2 HUWE1 IFT56 ELP6 INTS4 TAGLN3 AKR7A3 RRP9 GPATCH11 MADD AURKAIP1 ODC1 C1QBP CARS1 SPATA31D1 NAT8B NOL10 BRD1 SAFB2 C1orf216 NADK TOE1
FBXL19-AS1 NOM1 MYH7 YARS1 PTDSS2 CEACAM4 ZNF576 SAE1 USF1 CDC37L1 TCEAL2 NBAS LYAR TSSC4 EIF3G PJA2 NLE1 DTD1 MEX3B GMEB1 ZDHHC8BP APOBEC3B RLIG1 WDR46 XYLB
CCNE1 TFPT MRPL20 WDR3 SUPT5H CCDC106

Gene set: TE5
A immortal human esophagus-derived cell line cell that has the characteristics: Human cell line derived from poorly differntiated esophageal squamous cell carcinoma. Not transplantable to nude mouse. TKG0256 (Deposited from Tohoku Univ.). (Cell Line Ontology, CLO_0051375)
